Set: MP_ABNORMAL_DENDRITIC_CELL_PHYSIOLOGY
Species: Mus musculus
Database: MSigDB 2026.2.Mm, Mammalian Phenotype Ontology
Description: any functional anomaly of the immunocompetent cells of the lymphoid and hemopoietic systems and skin, which function to process antigens and present them to T cells, thus stimulating cellular immunity
Exact source: MP:0002376

Members (163):
Ccr7, Cln3, Xpa, Marchf1, Tub, Ifih1, Myd88, Flt3, Zdhhc2, Map4k1, Nrp1, Azi2, St6gal1, Fscn1, Mmp9, Flt3l, Tarm1, Map3k14, Capg, Pdcd1lg2, Il1rl2, Lyn, Stk4, Rxra, Mavs,
Cd74, Traf6, Mitf, Fgl2, Runx3, Ada, Apol7c, Cd68, Tlr9, Scarf1, Pla2g2d, Nlrp3, Sema3a, Igha, Jak3, Ccr2, Csf1r, Il17a, Cx3cr1, Mycl, Syk, Sigirr, Adam17, Sirpa, Irak3,
Il6st, Tlr3, Marco, Tnfrsf11b, Apoe, Rigi, Rassf5, Cd302, Ifng, Plpp6, Il4, Hpse, Skap2, Mir155, Cd40, Gadd45b, Malt1, Tlr7, Ciita, Il10, Eif2ak4, Oxsr1, Gpr31b, Arhgef5, Lilrb4a,
Tap1, Mmp14, Batf3, Lpar2, Snx8, Havcr1, Csf1, Cx3cl1, Rgs1, Ido1, Serpinb9, Traf4, Cgas, Cmklr1, Peli3, Tapbp, F11r, Il15, Tank, Ptger4, Card9, Clec9a, Clec1a, Clec7a, Cd274,
Fpr2, Vamp8, Ccl2, Tlr2, Rhbdd3, Sema4a, Was, Ctse, Fcgr1, Plxna1, Ccl22, Nfkb1, Lgals3, Sucnr1, Cd1d1, Trpm4, Tyrobp, Klra17, Fcgr3, Il13, Xcr1, Dock8, Psmb8, Adora2b, Siglech,
Unc93b1, Nlrp10, Ccrl2, Il21r, Ighg2c, Tirap, Slamf9, Tlr5, Ahr, Gpnmb, Rel, Sting1, Chi3l1, Plcg2, Zbtb46, Samsn1, Il2rg, Ifnar1, Ccr6, Fcer1g, Bcl10, Ptx3, Sell, Tnfsf4, Rras,
Hrh4, Plet1, Foxp3, Hsp90aa1, Pacsin1, Cd200r1, H2-Ab1, Slc7a11, Arih2, Rab43, Ptpn22, Ticam1, Map3k8
